Gene list: FCRL3
Species: Homo sapiens
Database: Harmonizome dataset Pathway Commons Protein-Protein Interactions
Description: Fc receptor-like 3. This gene encodes a member of the immunoglobulin receptor superfamily and is one of several Fc receptor-like glycoproteins clustered on the long arm of chromosome 1. The encoded protein contains immunoreceptor-tyrosine activation motifs and immunoreceptor-tyrosine inhibitory motifs in its cytoplasmic domain and may play a role in regulation of the immune system. Mutations in this gene have been associated with rheumatoid arthritis, autoimmune thyroid disease, and systemic lupus erythematosus. [provided by RefSeq, Jul 2008] (NCBI Entrez Gene Database, 115352)
Link: http://www.ncbi.nlm.nih.gov/gene/115352
Set type: interacting protein
Association: protein-protein associations from low-throughput or high-throughput protein-protein interaction data
Measurement: association by data aggregation

Genes (5):
PTPN11 PTPN6 SRC SYK ZAP70
